Organism: Caenorhabditis elegans
Source: WormEnrichr library GO Biological Process AutoRIF Predicted zscore
Set type: genes predicted for the term from their co-expression with genes already linked to it

Genes (200):
C02B10.3, rpm-1, let-526, F32B5.7, max-1, K05F1.6, eri-12, ttx-1, daf-19, nab-1, sem-4, F26F12.3, dlg-1, stn-1, rrc-1, klc-2, fln-2, unc-16, M02E1.1, ncam-1, alg-1, frm-3, toca-1, C14A11.2, unc-10,
ephx-1, Y39G10AR.11, unc-86, miz-1, gei-8, nrx-1, scd-1, mig-10, unc-6, jip-1, crb-1, grdn-1, Y54G2A.26, ajm-1, unc-73, jnk-1, dpy-21, chd-7, ptrn-1, set-19, ftt-2, jph-1, F52G3.1, C35E7.4, bam-2,
ptp-3, agr-1, lad-2, rsf-1, ctbp-1, cls-3, dep-1, Y97E10AR.1, unc-44, F57A8.1, R03H10.2, plx-2, dex-1, lrk-1, F38B6.6, inx-1, F11D5.1, dgk-1, F10E7.9, ZK265.7, ccb-1, hst-3.2, egl-19, shn-1, F07A5.4,
jac-1, F25F8.1, ceh-6, unc-14, Y73F8A.5, unc-36, tol-1, ten-1, hbl-1, acy-1, madd-2, rgs-6, lin-59, lrch-1, myrf-2, zoo-1, lin-17, zfp-1, tag-278, gpa-7, pag-3, ncx-3, cbp-1, attf-4, ceh-20,
gid-2, H11E01.3, W03G11.4, sad-1, F28E10.1, mig-38, daf-3, slo-1, fmil-1, syd-1, ddr-1, toe-4, unc-2, syd-9, unc-51, vab-3, rig-1, ptr-5, gogo-1, pac-1, T28D6.4, apl-1, syg-1, egl-30, F47G4.4,
aex-3, ptp-1, B0198.3, wdfy-3, sup-37, C29H12.6, mig-15, sax-3, lgl-1, syg-2, cdh-1, ZK287.1, F46H5.4, din-1, che-12, nlr-1, chts-1, che-3, zag-1, F54E4.3, cpna-5, C06B8.7, plc-1, dys-1, clc-6,
F54C8.6, anoh-2, zfh-2, ddr-2, W06H8.6, aat-3, cdh-9, ttyh-1, F10G8.8, cdh-3, exc-7, magi-1, sup-12, hlb-1, sdn-1, unc-70, bug-1, unc-41, unc-79, jmjd-3.1, sma-9, ebax-1, dsh-1, Y67D8C.9, clc-8,
apa-2, K09F5.6, F33G12.6, mpz-1, atgp-1, lin-14, unc-53, mab-20, snf-1, ttbk-7, fmi-1, Y64G10A.7, dip-2, unc-33, cfi-1, syd-2, T14B1.1, rig-3, ldb-1, mapk-15, Y43F8C.3, C11E4.6, gpb-1, nhl-3, spc-1

Set: nuclear migration (GO:0007097)
